# primary ciliary dyskinesia 13

Organism: Homo sapiens
Source: Alliance of Genome Resources disease annotations
Evidence codes: IAGP association of genotype and phenotype

A primary ciliary dyskinesia that is characterized by inner and outer dynein arm defect, immotile cilia, and variable occurence of laterality defects and has material basis in homozygous or compound heterozygous mutation in the LRRC50 gene on chromosome 16q23-q24.

Associated genes (1):
- DNAAF1 (dynein axonemal assembly factor 1): implicated, IAGP

Identifier: DOID:0110618
Synonyms: CILD13; DNAAF1-related condition; DNAAF1-RELATED DISORDERS; primary ciliary dyskinesia 13, with or without situs inversus
Parent terms: is a primary ciliary dyskinesia
